stalled ribosome sensor activity
Caenorhabditis elegans, Gene Ontology annotations

A molecule that recognizes stalled ribosomes and initiates a signaling response.

Identifier: GO:0170011
Parent terms: is a molecular sensor activity
Aspect: molecular function
Evidence codes: IBA biological aspect of ancestor

Genes annotated directly (1):
- pelo-1 (Protein pelota homolog): enables, IBA
